Organism: Caenorhabditis elegans
Source: WormEnrichr library GO Biological Process AutoRIF
Set type: genes linked to the term through PubMed papers that mention both

Genes (32):
jhdm-1 aak-2 jmjd-1.2 spr-1 utx-1 rbr-2 rde-1 rde-4 lsd-1 hpl-2 cra-1 elt-2 xnd-1 htz-1 acer-1 egl-27 set-4 daf-2 htas-1 dpy-7 daf-16 hcp-3 mes-3 lin-40 mes-6
hpl-1 rrf-1 sir-2.1 oxi-1 him-17 mes-2 mes-4

Gene set: histone H4 acetylation (GO:0043967)
